Organism: Canis lupus familiaris
Source: Gene Ontology annotations
Aspect: molecular function
Evidence codes: IBA biological aspect of ancestor; IEA electronic annotation

Genes annotated directly (2):
- NVL (nuclear VCP like): enables, IBA; IEA
- ZNF622 (zinc finger protein 622): enables, IBA; IEA

Genes annotated directly: enables, IEA (4):
- AFG2B (AFG2 AAA ATPase homolog B)
- CINP (cyclin dependent kinase 2 interacting protein)
- GTPBP4 (GTP binding protein 4)
- TMA16 (translation machinery associated 16 homolog)

GO term: preribosome binding
Binding to a preribosome.
Identifier: GO:1990275
Parent terms: is a ribonucleoprotein complex binding
